# Cul4A-RING E3 ubiquitin ligase complex

Organism: Homo sapiens
Source: Harmonizome dataset GO Cellular Component Annotations 2023
Set type: cellular component
Association: gene-cellular component associations from curated gene annotations
Measurement: association by literature curation

A ubiquitin ligase complex in which a cullin from the Cul4A subfamily and a RING domain protein form the catalytic core; substrate specificity is conferred by an adaptor protein. (Gene Ontology, GO_0031464)

Genes (13):
CDKN1B, COP1, CRBN, CUL4A, CUL4B, DDB1, DDB2, DET1, ERCC8, GLMN, RBX1, TNFSF13B, TRPC4AP

Link: http://amigo.geneontology.org/amigo/term/GO:0031464
